# fatty acid beta-oxidation (GO:0006635)

Organism: Saccharomyces cerevisiae
Source: YeastEnrichr library GO Biological Process 2018
Set type: genes annotated to a Gene Ontology biological process

Genes (12):
- FOX2 (bifunctional hydroxyacyl-CoA dehydrogenase/enoyl-CoA hydratase FOX2)
- MDH3 (malate dehydrogenase MDH3)
- ERG10 (acetyl-CoA C-acetyltransferase)
- POT1 (acetyl-CoA C-acyltransferase)
- AIM45 (Aim45p)
- IDP3 (isocitrate dehydrogenase (NADP(+)) IDP3)
- DCI1 (putative dodecenoyl-CoA isomerase DCI1)
- EHD3 (mitochondrial 37S ribosomal protein mS47 EHD3)
- TES1 (palmitoyl-CoA hydrolase)
- ECI1 (dodecenoyl-CoA isomerase)
- POX1 (acyl-CoA oxidase)
- ANT1 (Ant1p)
